Gene set: Recurrence
Species: Homo sapiens
Database: Harmonizome dataset CTD Gene-Disease Associations
Link: http://ctdbase.org/detail.go?type=disease&acc=MESH:D012008
Set type: disease
Association: gene-disease associations by manual literature curation
Measurement: association by literature curation

Genes (381):
CRABP2, NT5C2, CCNE1, MGMT, PGR, CST3, CTSL, POMC, CD274, ERCC4, CSTB, EEF2, FAS, IL2, ABCG2, VCAM1, CASP3, IL6, ABCB1, BCL2, FASLG, CXCL10, CCL2, PARP1, TNF,
IFNG, TIMP1, XIAP, TGFB1, TNFSF10, BTG2, VEGFA, BCL2L1, IL10, CSF2, TAFA5, IL1B, IGFBP5, ABCC1, DUSP4, CASP8, TYMP, TNFRSF11B, SPP1, H2AX, BAD, MCL1, NR3C1, FSCN1, F3,
TRIM2, SRGN, PCNA, EGR1, ICAM1, GFRA1, TPD52, MUCL1, NRP1, NAMPT, MPO, BAX, CASP9, DDIT3, PRLR, CDKN1A, S100P, CYP3A4, IL3, BMAL1, FDFT1, CTNNB1, CCL20, BIRC5, FHL1,
IL5, PLAT, TNFSF11, RELA, CDKN1B, RORA, PRC1, PTGS2, SOD2, RRM2, KRT8, FYN, TP53, TAT, SGK1, IL1A, GBP1, AKT1, PDK1, CX3CL1, CDK2, CD14, ATF3, VLDLR, UNG,
GHR, TNFRSF10B, KAT2B, CD80, RBPMS, IL13, PLIN2, CXCL8, IL15RA, TYMS, IL4, SPON2, BAMBI, IGFBP3, OLFML3, ABCA1, INHBA, MAPK8, ACKR3, NGF, CYP2C8, HSPA8, EGR2, PDGFA, MIF,
TNFSF9, CLU, CALR, MYC, COL1A1, TNFAIP3, ABCC2, TIMP3, GSTP1, LIG1, ATF5, CDC20, BBC3, CEP57, ALDH1A1, RAC1, LPIN1, SDC2, BIRC2, SLC7A11, SERPINE1, CYP3A5, HIF1A, TAP1, MTHFD2,
SRXN1, POR, LBP, NFE2L2, ANXA1, KPNA2, EDNRB, ERRFI1, BRCA1, TGFB2, TENT5C, BAK1, CHAC1, EGF, FOS, ALPL, CCNA2, SELE, INPP1, ASS1, CXCR4, ERBB2, KLF13, TRIB3, PPARG,
CD55, SLC20A1, ID2, CSTA, CAV1, BDNF, DDIT4, GJB1, TIMP2, MMP3, CYP2C9, PMP22, BST2, ECH1, ALDH3A1, BRCA2, AIFM1, PKP2, CP, CASP1, CD86, PELI1, H4C3, CXCL5, ABCC4,
MMD, JUN, ENPP2, CCND1, CA12, FCGR2A, TFAP2A, TGFBR3, TSC22D3, NASP, BIRC3, CASP7, CITED2, ITPR1, DNAJB9, DUSP2, ARHGDIB, CDCA7, UBE2C, MSMO1, CAT, HPGD, GADD45A, FSTL1, EMP3,
DNAJB1, SPON1, MAPK1, F2R, CCNE2, TAGLN, SLCO2A1, TP53INP1, FKBP5, HMGCS2, CCNB1, GDF15, PDLIM7, IL18, TOP2A, BMP2, BMP4, CYP2C19, ABCC3, LAMA3, TLR4, CSRP3, DHFR, STAT1, VIM,
PLCXD1, SPARC, P4HA1, GSTM1, PLK4, CYCS, NIFK, LMCD1, CEBPD, SRM, CPS1, LUM, TGFBR2, TNFRSF19, SNAI2, ODC1, MAFF, BNIP3, KYNU, MDM2, CASP6, RAD51, PLTP, HMGA2, TEX261,
KLHL23, EPO, BACE1, GPER1, CDH1, THBS1, ANXA2, IL23A, TEK, GAMT, TFPI2, ADM, DUSP10, STYX, PRR16, ZFP36L1, NOL3, H1-2, TFPI, NR2F2, GADD45B, NPPB, CCNG1, CD27, ARHGAP45,
OSBPL8, TNFRSF9, NQO1, GH1, PTGS1, S100A11, IER3, IGF1, CCN1, MAPRE3, HLA-DRA, CCL3, TXNIP, ITGAM, CCND3, CCNB2, IL15, PPP1R15A, IL1RN, NPY, VCAN, LAMC2, GPX3, ALCAM, HSPA1B,
CBLL1, DOK4, ALPK2, KIFAP3, EIF4EBP1, MAOA, SLC2A5, RGS16, AKAP12, NDRG1, ABCB11, SLC27A2, MAPK14, PPP3CA, MAGED1, BUB3, NOS3, CELSR1, PER1, MMP2, NREP, ALOX5AP, MMP13, PRDX3, ISG15,
AOX1, SELL, CCND2, HNF1B, RGS4, CD74, LCN2, HGF, IGF2BP3, GFI1, RAD17, UBC, NFKB2, ATF4, CDK1, C3, CFB, S100A10, NME1, MAPK3, CD44, NGFR, CENPF, MR1, EMP1,
TSPAN4, UCP2, ADAMTS1, KLF5, PLA2G2A, UCP1
